Organism: Candida albicans SC5314
Source: Candida Genome Database phenotype annotations

Genes whose perturbation gives this phenotype (1):
- GCN4 (amino acid starvation-responsive transcription factor): overexpression, heterozygous diploid, classical genetics PMID:12374745

Phenotype: resistance to chemicals: increased (amitrole)
Parent terms: is a resistance to chemicals: increased
